Organism: Homo sapiens
Source: GenCC gene-disease validity submissions

Genes (2):
- PITX2 (paired like homeodomain 2): supportive (autosomal dominant, Orphanet) PMID:19513095 PMID:24433355
- FOXC1 (forkhead box C1): supportive (autosomal dominant, Orphanet) PMID:9620769 PMID:11170889

Disease: Axenfeld anomaly
Identifier: MONDO:0020368
